# oxyphilic adenoma

Organism: Homo sapiens
Source: Alliance of Genome Resources disease annotations
Evidence codes: IEP expression pattern

A usually benign glandular tumor composed of oxyphil cells, large cells with small irregular nuclei and dense acidophilic granules due to the presence of abundant MITOCHONDRIA. Oxyphil cells, also known as oncocytes, are found in oncocytomas of the kidney, salivary glands, and endocrine glands. In the thyroid gland, oxyphil cells are known as Hurthle cells and Askanazy cells.

Associated genes (1):
- KIT (KIT proto-oncogene, receptor tyrosine kinase): marker, IEP PMID:15780567

Identifier: DOID:5389
Synonyms: follicular adenoma, oxyphilic cell; Huerthle cell tumor; Hurthle Cell Tumor; oncocytoma
Parent terms: is a endocrine organ benign neoplasm; is a adenoma
